Organism: Homo sapiens
Source: DoRothEA
Confidence scale: A (highest, curated) to E (lowest, predicted from motifs or co-expression)

Confidence C, negative mode of regulation (2):
- NR4A1 (nuclear receptor subfamily 4 group A member 1)
- SOST (sclerostin)

Confidence C, positive mode of regulation (71):
ANK3 ARHGAP10 ARHGAP24 ARHGAP25 ARHGEF3 ARHGEF7 ARID1A ASB2 BCL2 CDK14 CDKL5 CLIC5 CPT1B DNAJB2 DPYSL3 EBF1 ENTPD1 EPS15 ERC1 ETS1 FCHSD2 FLI1 FMNL3 FOXP1 GPR55
HBS1L HDAC5 HDAC9 IL15 INPP4A IRAG2 JUN KCNN3 KLF2 LCA5 LIMS1 LMNA MACF1 MIDEAS MYH9 MYLK3 NCALD NDUFV2 NEDD9 NEK6 NFATC1 NIBAN1 NR3C1 NREP NUCB2
OXR1 PDE4B PIP4K2A PLCL2 PRKCH QTMAN RASGRP3 REEP1 RFTN1 RGS3 RGS6 RIPOR2 SIPA1L1 SP100 ST6GAL1 TBL1XR1 TCF4 TMEM131L TMSB4X TSPAN12 TTC39C

Transcription factor: MEF2C (myocyte enhancer factor 2C)
